Organism: Schizosaccharomyces pombe
Source: PomBase single-locus phenotype annotations

Genes whose perturbation gives this phenotype (1):
- cbf11 (DNA-binding transcription factor, CBF1/Su(H)/LAG-1 family Cbf11): cbf11delta (deletion, cell growth assay) PMID:19101542

Phenotype: glossy colony morphology
A colony morphology phenotype in which a colony growing on a solid surface has an abnormally glossy surface.
Identifier: FYPO:0001405
Parent terms: is a abnormal colony morphology
